# mitochondrial tRNA processing

Organism: Sus scrofa
Source: Gene Ontology annotations
Aspect: biological process
Evidence codes: IEA electronic annotation

The process in which a pre-tRNA molecule is converted to a mature tRNA, ready for addition of an aminoacyl group, in the mitochondrion.

Genes annotated directly (2):
- TRMT10C (tRNA methyltransferase 10C, mitochondrial RNase P subunit): involved in, IEA
- TRMT61B (tRNA methyltransferase 61B): involved in, IEA

Further genes annotated to more specific terms (12):
- RPUSD4 (RNA pseudouridine synthase D4)
- TRMT5 (tRNA methyltransferase 5)
- HSD17B10 (hydroxysteroid 17-beta dehydrogenase 10)
- TRIT1 (tRNA isopentenyltransferase 1)
- TRMU (tRNA mitochondrial 2-thiouridylase)
- TRNT1 (tRNA nucleotidyl transferase 1)
- TRUB2 (TruB pseudouridine synthase family member 2)
- CDK5RAP1 (CDK5 regulatory subunit associated protein 1)
- ELAC2 (elaC ribonuclease Z 2)
- PRORP (protein only RNase P catalytic subunit)
- GTPBP3 (GTP binding protein 3, mitochondrial)
- MTO1 (mitochondrial tRNA translation optimization 1)

Identifier: GO:0090646
Parent terms: is a mitochondrial RNA metabolic process; is a mitochondrial RNA processing; is a tRNA processing
Child terms with annotated genes: mitochondrial tRNA modification (10); mitochondrial tRNA 5'-end processing (3); mitochondrial tRNA 3'-end processing (4)
